GO term: positive regulation of establishment of T cell polarity
Species: Macaca mulatta
Database: Gene Ontology annotations
Description: Any process that activates or increases the frequency, rate or extent of establishment of T cell polarity.
Identifier: GO:1903905
Synonyms: positive regulation of establishment of T lymphocyte polarity; positive regulation of establishment of T-cell polarity; positive regulation of establishment of T-lymphocyte polarity; positive regulation of T cell polarization; positive regulation of T lymphocyte polarization; positive regulation of T-cell polarization
Parent terms: is a positive regulation of T cell activation; is a regulation of establishment of T cell polarity
Regulates: positively regulates establishment of T cell polarity
Aspect: biological process
Evidence codes: IBA biological aspect of ancestor; IEA electronic annotation

Genes annotated directly (2):
- ABL1 (ABL proto-oncogene 1, non-receptor tyrosine kinase): involved in, IEA
- DOCK8 (dedicator of cytokinesis 8): involved in, IBA; IEA
